PMC6135898-mmc2.xlsx-DE Genes In SF And E8 2Lines-1049 Genes Up-Regulated In WAB0450 E8
Homo sapiens, Enrichr library Rummagene signatures

Study: PMC6135898
Set type: gene sets mined from supplementary tables of open-access papers
Resource: https://rummagene.com/

Labelled up (976):
GDPD2, EHBP1, SUSD3, CAPRIN2, STK16, BRME1, SLC35A1, MGA, GPKOW, SEC24D, FCGRT, RIMS2, RINT1, AP3B2, POT1, AVL9, TMEM53, CD47, CEP89, POLR1B, PCGF1, ARL5B, LRRC45, DUS4L, RAD51D,
VARS2, UTP14A, GLB1L3, CAMKMT, YTHDF3, CORO7, CTDSPL2, SHTN1, CXCR4, CTHRC1, IGF2R, RBAK, SLC1A6, SCML2, BAK1, IRAK1, CYP2U1, DNAJC30, ERLIN2, RGP1, MYO19, ROBO1, SCT, CEPT1, ODR4,
CCNK, ARMH4, TASOR, TRIM16, ATF7, AURKC, SGMS1, ERC1, SULT1A2, TSPAN15, ALDH16A1, EDEM2, PDGFRB, TAF1B, TMEM181, ATMIN, FER, TNFRSF1A, ZFHX2, HEMK1, CTDSP1, CES2, VGF, PGGT1B, MYADM,
ASB3, NF2, THRA, GCFC2, RPAP1, SEMA5B, TAPBP, EPS8, ACD, RBM11, KLHDC4, PGBD1, PWWP2B, DBT, DLG2, TRMT1L, UMAD1, CTTNBP2NL, TRIM2, SRPX, ZNHIT2, ZNF282, COPG2, FIGNL2, SLITRK4,
DOCK3, STEAP2, SLC6A8, NOTCH1, WDR48, PCYOX1, GPR75-ASB3, CYREN, KRT7, AP3M2, ECE2, ZNF679, HMGXB3, GATAD2A, CTTNBP2, PNPLA8, GRHL1, SLC16A3, RASA2, NPAS1, TRMT1, FAAP100, TTC39B, TSC22D3, GAA,
SPOP, LLGL1, KDF1, ACSF2, SHOC2, RNF135, GABRA5, NBL1, NPHP1, MEGF10, RTKN, PPP1R21, GRIA4, UBXN11, KSR1, INPP4A, ZNF512, HS1BP3, YKT6, SULT1A4, JMJD6, SLC5A3, KDM7A, JOSD1, PRKCZ,
TCEAL5, SPAST, NIN, CRIP3, FBXO16, XYLT2, FOXP1, PTTG1, PCDH11Y, BEND5, ABCF2, ATAD2B, ZNF266, TAMM41, TRIOBP, TMEM39A, MAPRE2, SOS1, NCCRP1, DLG1, MAST2, DRC4, STRN4, EFHC1, ERI1,
TRPC4AP, B4GAT1, ARHGEF9, CBX6, ATP23, SAMD4B, SNTB2, STIL, FBXO28, PROCR, RAB15, LDHA, RNF38, POLDIP3, MPPED2, COL17A1, TAF13, SDC3, ANKHD1, ARHGAP21, LYSMD2, TRIM56, CTSH, TAF6L, POM121,
NPEPL1, SLC12A2, MXD3, PTPN13, TRIM16L, USP36, FKBP14, CDH8, ZNF598, DAZAP2, TENM3, TMEM184C, SPR, ADCK1, CXCL6, UTP14C, PKN1, PGK1, TOR2A, NUP85, B3GNT7, CNKSR1, TMEM145, PIP4P1, DIP2A,
SIN3B, TGFBI, NAV1, RAPGEF1, PCGF3, FNIP1, MOS, UXS1, MRM3, SIN3A, EPHA2, PARD3, MED8, MOCS3, GEMIN5, XPNPEP3, SYT14, DLGAP1, RNF123, ARFGAP3, ZNF202, GLS2, ZNF689, GPR137, KLF4,
KIDINS220, ABCF3, KDM6A, PPP1R1B, USP19, GPRIN2, TRIM50, GREB1, PHLDA2, HEY2, RUBCN, PLPP3, STMN3, ERC2, ZNF394, BCAM, RLN1, ASCC1, CLDN12, RAB23, NMI, SUV39H1, KLF3, DES, TTC9,
COL6A1, SSBP3, MAP4K3, CCDC171, PLXNA1, TBL3, TMEM179B, ARMC9, RIMOC1, PI4K2B, GAREM1, PIGW, SLC25A42, KCNK6, L2HGDH, MYCLP1, ARHGAP12, NEK2, POM121C, ECRG4, POLI, ING5, NAB2, SCLT1, MFN2,
ACBD5, CHMP7, EPC2, MIOS, GPR137B, DNAJB5, PECR, RND1, TP53BP1, GALE, GMEB1, NBAS, MTHFSD, RILPL2, RFWD3, TRAM2, SLX1B, PCTP, CCDC74A, MCU, SFXN5, SYNDIG1, RIMKLB, SYNDIG1L, TMEM129,
EXOSC2, PCDH11X, ZCCHC4, TBC1D20, PTTG2, PKDCC, PALB2, CHTF18, CHERP, FBXO44, MLX, PHYHD1, AP1G1, PELI1, COMMD9, SLC15A4, ERCC2, AIP, NRXN1, DYRK1A, DUSP9, MFHAS1, SLC19A1, CDR2, NDUFS2,
POLR1C, TAF2, KTI12, SLC35F3, SENP5, COX15, GGA3, CABIN1, EFHD2, ATF7IP2, CCDC97, UBR1, RMP64, POM121B, NAF1, ZC3HAV1, DROSHA, ZNF722, MASTL, MCPH1, CFAP91, FOSL1, SLC20A1, TMEM121B, GRINA,
DMPK, YPEL1, YEATS2, KCNS3, KHDRBS3, SH3BGR, DCAF1, ELP5, CGN, ORAI3, PML, R3HDM4, KIF3A, RLF, GINS1, PSMD5, TATDN3, CCDC28A, MRPS24, LRG1, VPS37B, CORO1A, KATNA1, GDAP2, CCND3,
ANKRD9, TTLL7, HSDL2, IRF2BP2, MAPK14, IFT88, NCOA2, ARL6, JAKMIP2, WSB2, CHSY1, YTHDC2, NR2C2AP, MAGEH1, VAMP5, MAPK9, GSS, KLK10, DOCK1, KBTBD3, NPAT, ATP6V1B2, ANO5, SCRIB, MAPDA,
ABCF2-H2BK1, SLC29A2, ORC1, ADAM17, PLAGL2, TRPM4, MMP24, CHST2, ATP11B, TMEM43, PLPPR1, HEATR1, ZBTB2, SRF, SLC22A17, TMUB2, TMEM108, RCOR3, EFNB3, NEU3, SSH3, DOT1L, TINF2, GORASP1, TRAPPC10,
RNGTT, NEDD9, UGT8, CDK18, ZNF561, PIP4K2A, NELL2, MAGIX, CEP55, ABHD14A, GRPEL2, CLEC11A, NEK1, FTSJ1, ABR, TOB1, PLA2G3, INTS8, MKRN2, GAS6, LAMC3, XXYLT1, ARFIP1, COQ10A, PHAF1,
AREL1, ZBTB24, MYL11, EAF2, LRRC40, H2BC5, OSBPL2, CEP152, SORL1, SLC25A21, SNAPC2, SULT1A3, PRODH, CTSA, RGCC, WIPF2, XPNPEP1, DNAJC18, APBA2, LHX5, TMEM52, RANBP9, QTMAN, MYOZ1, CARNMT1,
FOS, DYNLL2, PTGIS, TSGA10IP, AGRN, GRK2, SPTSSB, ADGRL3, GPC2, PPP3CB, LIN7A, SFMBT1, SATB1, VMO1, ACAD9, CAVIN1, APBB2, CHMP6, CUL3, RAB3GAP1, TMEM209, PANX1, ATG4D, STEAP1, PHKG1,
NEIL2, RRAGC, FBXO46, JAM2, FRZB, RNF149, MED29, SOCS7, ELMOD3, LINGO1, DYNC2LI1, MGAT2, PAH, MIER2, LRRK1, CATSPER2, UGGT2, KLHL28, BRCC3, MPP1, KIF18A, POGK, STC2, SPAG5, DGKZ,
METTL16, SYNRG, DYNLT3, ZNF821, PSTK, TAF1A, NABP1, HERPUD2, RNF214, LRRC8B, TNFAIP2, MYCL, SFI1, HS3ST5, CDC27, PLAG1, RGMA, ZC3H7A, CALHM6, TUBGCP4, ANKRD54, TSPAN14, CAMKK2, NCKAP5L, UIMC1,
MB21D2, CEP290, MSANTD4, ZNF506, TRIM41, REV3L, MADCAM1, TAOK3, RELCH, MRNIP, DDX23, TBCEL, NAPEPLD, ITCH, RMC1, UBAP1, PITPNA, ESYT3, EFNB1, CDC7, ANKRD37, LAMA5, NECAP1, HSPA12B, UBE2M,
ARHGEF17, FAM120C, DACT3, MED22, PRKG1, LIG1, PLXNB2, ATP8A1, RABIF, NHS, ZNRF3, RLN2, NUDT13, ALG13, ZNF562, OMA1, CNTROB, STXBP3, RALB, SMAD1, ATL2, SMG1, NFX1, TFIP11, ATAD2,
CLP1, PXN, BTBD10, SEL1L3, LMNA, SYTL1, CCDC74B, SCGB3A2, CARS2, LSAMP, R3HDM2, MRPL30, EPHA1, SLC43A1, SMPD2, PUDP, PIP5K1A, ACTR5, MLYCD, SLC2A8, PGAP4, BABAM2, SH3PXD2B, WNK2, PTTG3P,
YTHDF1, MTO1, KMT2C, ZNF486, PGBD2, TBL2, FECH, POGLUT1, QRICH1, ITPRIPL1, BCL2L1, ANKHD1-EIF4EBP3, LCOR, SLX4IP, PSMD9, PTK7, CMTM4, SACS, MDM2, TERF2, SLC35F1, LGALSL, PRRT2, SIRT5, DGCR2,
AKAP10, CPSF7, PIGN, TRAF5, KMT5C, NSUN7, PROM1, SHLD2, CACNA1B, GFOD2, DHX57, MRAS, ADPGK, OSBPL11, LMBR1L, PRKD2, VPS16, BTAF1, SEC24A, AP1M1, PCDH1, G6PD, ARL13B, AGL, HTRA2,
UBP1, LMCD1, CELF5, DNAJC24, PIK3CA, REEP6, GNPTG, NSUN2, NR1D2, PRKAR1B, TMEM50B, SLC27A3, GPRC5C, PBXIP1, DDX19A, BET1L, STARD4, AKAP7, COQ10B, STX6, S1PR2, ELAVL3, EXOC1, STEAP1B, PLCD1,
PDE5A, ZNF836, SERP2, ZNF692, S100PBP, SOX5, SIK3, MAF, DHX32, KANSL2, TELO2, PHF10, PPP2R3A, KLF7, XRCC4, DDX56, FGD1, TGFBR2, CYB5R2, ZNF629, KIF20A, EME1, NTM, RNF169, DDX25,
LIN7C, PPIP5K2, TP53I11, YIPF1, ZNF735, CYB5D2, RPUSD1, ANLN, ZNF267, ZNF418, CBX2, LDLR, SLC71A2, PARD6A, ACOT4, CEP68, ANTXR1, FTO, KAT2A, DAGLB, MFSD6L, IGHMBP2, PI4KB, CAPG, GALNT1,
SALL1, RFFL, NFIB, COX19, LRP2, GPATCH3, SOWAHC, NEFL, LRRC14, CREBBP, MMP15, WWOX, PSME4, LAMA1, NAPG, AAK1, PPP1R3B, DSC2, PAM, LAD1, JRK, POLR2A, CCDC174, SLC25A10, DRAXIN,
DOC2A, DGCR8, ZNF451, RIPK2, TCEAL3, SLC26A6, CDKL2, HSPA1B, PXK, SEL1L, NFKB1, ERCC6L, VEGFB, KAT6B, DNAH9, AXIN2, TXNDC16, TMEM51, FKBP15, DCAF8, WDR59, FIG4, WDR27, MYO5C, CCDC126,
ZBTB48, TAF8, SLC25A46, SUPT7L, AKNA, DIDO1, RCAN2, TOMM70, CEP128, CMIP, COL4A5, ANKMY2, EPPK1, ABHD13, CCNT2, ERRFI1, NECAB3, CDIN1, NOP14, ZNF841, GDF15, ECHDC2, PRRT3, MAP4K1, PIGG,
EPB41L3, CENPT, TLE2, NADSYN1, PDLIM4, PRDM4, ZNF454, TNS3, SMYD4, KIF13A, ZNF710, EPHX2, ARSB, KPNA1, MAP7D1, SLC38A9, ZFP14, ETFRF1, MB, GTF3C4, BSPRY, VAMP3, ATF3, SCRN1, SPTLC2,
PRDM5, DNAI1, XPR1, TRAPPC11, SULT1A1, NUDT12, MEPCE, TAF9B, TGDS, NEXMIF, LDAH, DDIAS, SPA17, DTNB, WDR20, ACER3, ST6GALNAC5, CSPP1, CDKN1C, NRDE2, PPP1R14A, FRAS1, RYK, MIEF2, MOAP1,
MAP3K11, PARD6B, ENPP1, STXBP2, NFKBIL1, MOSPD1, CXCL5, MICOS10-NBL1, CD55, LRRC3, JUP, KDM2B, ECD, FUCA1, HELZ, PRSS16, FEM1B, TNIP2, KHSRP, IGSF8, OCRL, MTMR4, IL17RD, MTCL1, PLK4,
RBM4B, ZYG11B, PTPN14, CCNT1, CPTP, RECK, SCAP, NODAL, CPT1C, EGLN1, CDCP1, TMEM107, TRPC4, P4HTM, ABCA7, DNAAF3, POMGNT1, SARDH, GOLM2, GALNT12, XRRA1, APEX2, SORBS2, VWDE, PHKB,
NOL8, DNAL1, IRF7, EEF1AKMT1, NT5DC3, MSI1, DNAJB9, PICK1, ASTE1, MED14, FASTKD5, GHDC, FAM53B, EIF2B4, NAAA, SUPT6H, RGS14, SLC2A13, NT5C2, ELL2, CYB5R4, RMND1, SEC22B, RGS12, SNX4,
SLX1A
